Organism: Mus musculus
Source: MSigDB 2026.2.Mm, GO biological process

Members (9):
- Abhd6 (abhydrolase domain containing 6)
- Cnr1 (cannabinoid receptor 1)
- Cnr2 (cannabinoid receptor 2)
- Gpr55 (G protein-coupled receptor 55)
- Camk2a (calcium/calmodulin-dependent protein kinase II alpha)
- Alox8 (arachidonate 8-lipoxygenase)
- Mgll (monoglyceride lipase)
- Fabp1 (fatty acid binding protein 1, liver)
- Scp2 (sterol carrier protein 2, liver)

Set: GOBP_CANNABINOID_SIGNALING_PATHWAY
cannabinoid signaling pathway
Exact source: GO:0038171
